Organism: Mus musculus
Source: Gene Ontology annotations
Aspect: molecular function
Evidence codes: IBA biological aspect of ancestor; IDA direct assay; IEA electronic annotation; IMP mutant phenotype; ISO sequence orthology; ISS sequence or structural similarity; NAS non-traceable author statement; TAS traceable author statement

Genes annotated directly (31):
- Calr (calreticulin): enables, IDA PMID:20880849
- Cd207 (CD207 antigen): enables, IDA PMID:11978773; IBA; IEA; ISO
- Cd209a (CD209a antigen): enables, ISS PMID:11581173; ISS PMID:11684292
- Cd209g (CD209g antigen): enables, IDA PMID:16682406; IBA; IEA
- Cd24a (CD24a antigen): enables, IDA PMID:15633604
- Cd34 (CD34 antigen): enables, ISS; IEA; ISO
- Chil3 (chitinase-like 3): enables, TAS PMID:11733538
- Clec11a (C-type lectin domain family 11, member a): enables, NAS PMID:9705843
- Clec2d (C-type lectin domain family 2, member d): enables, ISS PMID:11398965
- Clec2h (C-type lectin domain family 2, member h): enables, ISS PMID:11398965
- Clec2i (C-type lectin domain family 2, member i): enables, ISS PMID:11398965
- Clec3b (C-type lectin domain family 3, member b): enables, TAS PMID:11604516
- Clec4a2 (C-type lectin domain family 4, member a2): enables, TAS PMID:10438934; ISS; IBA; ISO
- Clec4n (C-type lectin domain family 4, member n): enables, IDA PMID:20493731; IBA; IEA; ISO
- Cntn1 (contactin 1): enables, IDA PMID:19458237
- Cntn2 (contactin 2): enables, IDA PMID:19458237
- Colec12 (collectin sub-family member 12): enables, ISS PMID:11564734
- Emcn (endomucin): enables, ISS; IEA
- Epm2a (epilepsy, progressive myoclonic epilepsy, type 2 gene alpha): enables, IEA; ISS; ISO
- Fbxo2 (F-box protein 2): enables, IDA PMID:12939278; IEA
- Fbxo6 (F-box protein 6): enables, IDA PMID:12939278; IEA
- Gusb (glucuronidase, beta): enables, IBA; ISO
- Itln1 (intelectin 1 (galactofuranose binding)): enables, ISS PMID:9790983
- Klrg1 (killer cell lectin-like receptor subfamily G, member 1): enables, TAS PMID:9862665; ISO; IEA
- Lgals1 (lectin, galactose binding, soluble 1): enables, IDA PMID:21753146; IEA
- Lgals8 (lectin, galactose binding, soluble 8): enables, IDA PMID:21753146; IEA; IBA
- Lgals9 (lectin, galactose binding, soluble 9): enables, IMP (occurs in T cell) PMID:21670307; IDA PMID:23242525; IEA; ISS; 2 more
- Mgl2 (macrophage galactose N-acetyl-galactosamine specific lectin 2): enables, IDA PMID:12016228; IEA
- Mlec (malectin): enables, IEA; ISS
- Mrc2 (mannose receptor, C type 2): enables, ISO PMID:10636902
- Zp3 (zona pellucida glycoprotein 3): enables, ISS; ISO

Genes annotated directly: enables, ISO; IEA (10):
Nectin1, Rpia, Gckr, H6pd, Pgd, Agl, Taldo1, Rpe, Hexb, Cdipt

Genes annotated directly: enables, IEA (42):
- Adgrl1 (adhesion G protein-coupled receptor L1)
- Adgrl2 (adhesion G protein-coupled receptor L2)
- Adgrl3 (adhesion G protein-coupled receptor L3)
- Cd209f (CD209f antigen)
- Cilp2 (cartilage intermediate layer protein 2)
- Clec2m (C-type lectin domain family 2, member m)
- Clec4b1 (C-type lectin domain family 4, member b1)
- Clec4b2 (C-type lectin domain family 4, member b2)
- Crybg1 (crystallin beta-gamma domain containing 1)
- Crybg2 (crystallin beta-gamma domain containing 2)
- Dcpp1 (demilune cell and parotid protein 1)
- Dcpp3 (demilune cell and parotid protein 3)
- Emc7 (ER membrane protein complex subunit 7)
- Eva1c (eva-1 homolog C)
- Fbxo17 (F-box protein 17)
- Fbxo27 (F-box protein 27)
- Fbxo44 (F-box protein 44)
- Galm (galactose mutarotase)
- Galnt9 (polypeptide N-acetylgalactosaminyltransferase 9)
- Galntl6 (UDP-N-acetyl-alpha-D-galactosamine:polypeptide N-acetylgalactosaminyltransferase-like 6)
- Ganab (alpha glucosidase 2 alpha neutral subunit)
- Ganc (glucosidase, alpha; neutral C)
- Gpcpd1 (glycerophosphocholine phosphodiesterase 1)
- Klra10 (killer cell lectin-like receptor subfamily A, member 10)
- Klra17 (killer cell lectin-like receptor, subfamily A, member 17)
- Klrc1 (killer cell lectin-like receptor subfamily C, member 1)
- Klrc2 (killer cell lectin-like receptor subfamily C, member 2)
- Klrc3 (killer cell lectin-like receptor subfamily C, member 3)
- Klrh1 (killer cell lectin-like receptor subfamily H, member 1)
- Lgals12 (lectin, galactose binding, soluble 12)
- Man2a1 (mannosidase 2, alpha 1)
- Man2a2 (mannosidase 2, alpha 2)
- Man2b1 (mannosidase 2, alpha B1)
- Man2b2 (mannosidase 2, alpha B2)
- Man2c1 (mannosidase, alpha, class 2C, member 1)
- Mgam (maltase-glucoamylase)
- Nomo1 (nodal modulator 1)
- Pkd1l2 (polycystic kidney disease 1 like 2)
- Reg3d (regenerating islet-derived 3 delta)
- Sbpl (spermine binding protein-like)
- Sis (sucrase isomaltase)
- Stbd1 (starch binding domain 1)

Genes annotated directly: enables, ISO (24):
- G6pdx (glucose-6-phosphate dehydrogenase X-linked)
- G6pd2 (glucose-6-phosphate dehydrogenase 2)
- Il2 (interleukin 2)
- Gfpt1 (glutamine fructose-6-phosphate transaminase 1)
- Ptn (pleiotrophin)
- Itih1 (inter-alpha trypsin inhibitor, heavy chain 1)
- Tkt (transketolase)
- Clec7a (C-type lectin domain family 7, member a)
- Sost (sclerostin)
- Pfkm (phosphofructokinase, muscle)
- Prps1 (phosphoribosyl pyrophosphate synthetase 1)
- Fuca1 (fucosidase, alpha-L- 1, tissue)
- Pygm (muscle glycogen phosphorylase)
- Prps1l3 (phosphoribosyl pyrophosphate synthetase 1-like 3)
- Pygl (liver glycogen phosphorylase)
- C4a (complement C4A)
- Col9a1 (collagen, type IX, alpha 1)
- Uap1 (UDP-N-acetylglucosamine pyrophosphorylase 1)
- C4b (complement C4B)
- Ambp (alpha 1 microglobulin/bikunin precursor)
- Pygb (brain glycogen phosphorylase)
- Mgat2 (mannoside acetylglucosaminyltransferase 2)
- Prps2 (phosphoribosyl pyrophosphate synthetase 2)
- Gbe1 (1,4-alpha-glucan branching enzyme 1)

Genes annotated directly: enables, IEA; IBA (7):
- Lgals4 (lectin, galactose binding, soluble 4)
- Lgalsl (galectin like)
- Lgals6 (lectin, galactose binding, soluble 6)
- Lgals7 (lectin, galactose binding, soluble 7)
- Grifin (galectin-related inter-fiber protein)
- Lgalsl2 (galectin like 2)
- Lgals2 (lectin, galactose-binding, soluble 2)

Genes annotated directly: enables, IBA (5):
- Clec4d (C-type lectin domain family 4, member d)
- Clec4e (C-type lectin domain family 4, member e)
- Clec4f (C-type lectin domain family 4, member f)
- Clec4g (C-type lectin domain family 4, member g)
- Fcer2a (Fc receptor, IgE, low affinity II, alpha polypeptide)

Genes annotated directly: enables, IEA; ISO (7):
Clec4a1, Clec4a3, Clec4a4, Gaa, Krt1, Lgals3, Lman2

Further genes annotated to more specific terms (93):
H2-Eb1 Igf2r Reg4 Mbl1 P3h2 P4htm Clec10a Mbl2 Prg4 Alpk1 Pklr Colec11 Sell Enpp1 P4ha3 Ppp1r3f Reg3b Endou Phyh Khk Plod1 Cd33 Sele P4ha1 Clec18a
Siglecf Aldoa Gnpnat1 Galk1 Loxl2 Fuom Fcna Chid1 Lman2l Siglech Egln2 Manba P3h1 Asgr1 Ppp1r3g Ppp1r3a Ugp2 Plod2 Gyg1 P4ha2 Gck Ogfod1 Ogfod3 Colec10 Slc2a8
Hk3 Cd209c Hk2 Eng Siglece Plod3 Vtn Reg3g Slc2a3 Pfkl Fbp1 H2-Eb2 Itlnb Lman1 Fcnb Acr Ppp1r3e Asgr2 Mrc1 Ptx3 Aldob Egln1 Cd209e Hk1 Pgls
P3h3 Lman1l Slc2a5 Gpi1 Cd209b Selp Gys1 Cd209d Egln3 Sftpd Ogfod2 Cln5 Hkdc1 Ppp1r3d Ppp1r3c Enpp2 Gys2 Ppp1r3b

GO term: carbohydrate binding
Binding to a carbohydrate, which includes monosaccharides, oligosaccharides and polysaccharides as well as substances derived from monosaccharides by reduction of the carbonyl group (alditols), by oxidation of one or more hydroxy groups to afford the corresponding aldehydes, ketones, or carboxylic acids, or by replacement of one or more hydroxy group(s) by a hydrogen atom. Cyclitols are generally not regarded as carbohydrates.
Identifier: GO:0030246
Synonyms: sugar binding
Parent terms: is a binding
Child terms with annotated genes: polysaccharide binding (29); monosaccharide binding (89); oligosaccharide binding (16); calcium-dependent carbohydrate binding (2)
